GO term: negative regulation of TRAIL-activated apoptotic signaling pathway
Species: Macaca mulatta
Database: Gene Ontology annotations
Description: Any process that stops, prevents or reduces the frequency, rate or extent of TRAIL-activated apoptotic signaling pathway.
Identifier: GO:1903122
Synonyms: down regulation of TRAIL-activated apoptotic signaling pathway; down regulation of TRAIL-activated extrinsic apoptotic signaling pathway; down regulation of TRAIL-induced apoptotic signaling pathway; down regulation of tumor necrosis factor-related apoptosis-inducing ligand apoptotic signaling pathway; down-regulation of TRAIL-activated apoptotic signaling pathway; down-regulation of TRAIL-activated extrinsic apoptotic signaling pathway
Parent terms: is a negative regulation of extrinsic apoptotic signaling pathway via death domain receptors; is a regulation of TRAIL-activated apoptotic signaling pathway
Regulates: negatively regulates TRAIL-activated apoptotic signaling pathway
Aspect: biological process
Evidence codes: IEA electronic annotation

Genes annotated directly (1):
- PARK7 (Parkinsonism associated deglycase): involved in, IEA
